Gene list: dapk2
Species: Homo sapiens
Database: Harmonizome dataset GeneRIF Biological Term Annotations
Description: death-associated protein kinase 2. This gene encodes a protein that belongs to the serine/threonine protein kinase family. This protein contains a N-terminal protein kinase domain followed by a conserved calmodulin-binding domain with significant similarity to that of death-associated protein kinase 1 (DAPK1), a positive regulator of programmed cell death. Overexpression of this gene was shown to induce cell apoptosis. It uses multiple polyadenylation sites. [provided by RefSeq, Jul 2008] (NCBI Entrez Gene Database, 23604)
Set type: biological term
Association: gene-biological term associations from literature-supported statements describing functions of genes
Measurement: association by literature curation

Genes (8):
CEBPA, DAPK2, E2F1, KLF6, PML, PRKG1, RARA, SPI1
